TNK1 (tyrosine kinase non receptor 1)
Homo sapiens, KEA3, BioGRID 2021 library

Content: binding partners from BioGRID

Interacting proteins (26):
CLTC DDX5 FAM168A GAK GRB10 GTSE1 HNRNPA1 HNRNPH2 HSP90AA1 ILF3 MATR3 PDGFRA PLCG1 SAXO1 SEC16A SFN SS18L1 TNK1 YWHAB YWHAE YWHAG YWHAH YWHAQ YWHAZ ZNF250
ZNF329
